Organism: Homo sapiens
Source: ChEA3 tissue library, adipose
Content: genes co-expressed with the factor in samples of this tissue

Co-expressed genes (300):
IFT56 SH2D4A EIF5A2 TBCEL RYBP EDA2R UGCG BUB1B CHIC2 XKR6 AMMECR1 CA13 TRNT1 KICS2 HPS5 MED12L KBTBD4 KPNB1 ZNF678 VHL DHX36 GID8 DNAJB11 BMPR1AP1 SIM2
TTC9C VDR ZNF584 SEC24D GPR22 ACTR3 TLR10 RTEL1P1 CYP4F3 SDC4 TFAP2C PYGO1 NINL TGIF2 PTS GPR135 CCDC144CP HDAC2 PDP1 WDR43 AIPL1 FANK1 SLC35D1 PHTF2 NRXN3
GCNT4 KLHL7 GAD2 MTF1 RALYL RACGAP1 MBTPS2 TGFBR1 NT5DC3 ALS2 DNAJC25 DAPP1 HMG20A H4C15 CKAP2 PCDHA5 CREG2 STX1B CTPS1 FCF1 CAMK2B CDH15 EEF1A1P14 RAP2C G3BP2
TEX21P CNGB1 CACNG2 PRLHR RFC3 CARMIL1 SMIM13 RP2 SLC17A8 RP11-503N18.5 DDX21 RPGRIP1L SNX30 LIPH TAF13 PCDHGA10 EPPK1 NKRF TENM2 RAB23 SLC38A11 IREB2 ANKRD1 YWHAQP5 OSBPL6
ERVMER34-1 SET FBXO33 NAA25 CENPQ HYCC1 HSPA13 IPO7 ZFP69B TIMM29 PPARA ERO1A PIP4K2A RNF24 KLHL8 ST7L GTF3C4 IPO9 EDEM1 KRABD5 SEC24A NSF CALU IL5RA SLC7A1
RMI1 HS3ST3B1 TVP23A KCNJ2 AHDC1 CAND1 BAG2 PRKD3 KBTBD8 ARL8B PLCE1 SINHCAF LRRC59 SERPINB8 BMPR1B ROR1 UBA6 RAI14 EPRS1 PAX6 SPCS3 DEPDC7 RP11-617J18.1 EFR3A ONECUT2
APOBEC3C SRPK1 CES3 USP49 SLC35E2A MALT1 LRP12 NIP7 AGPAT5 APOBEC3D TMED3 MTMR9 PLEKHB2 GAREM1 TMX3 ALDH18A1 CLIC4 PIGW TMPRSS3 SPDL1 SRP72 ADAM10 PCNA PRRC1 BZW1
SNX27 FOXL2NB CCDC18 TBX5 PTK7 EIF4A3 ZDHHC2 AFAP1 TOP1 IKBIP SGTB AP1G1 MAPK6 HS3ST2 ARFGAP3 PAX1 P3H4 TIGAR SYT5 AP4E1 MTHFD2 AP000925.2 KLHL15 PPP4R1 SSH1
DPY19L1 ZWILCH FAM110B TRIM41 PRKCA DDAH1 TWNK PDIA3 GINS4 CKAP4 TMEM263 ASAP1 ACTR2 MTPN ATG5 SUSD6 NIPA2 AMER3 RUNX3 ZNF570 NUDCD1 UBE2Z GARS1 FAF2 TDG
UCK2 HPRT1 TVP23B TFDP1 NOL11 DLX6 OCLN RP11-583F2.1 HK1 FN1 CYP1A2 BIRC5 LMAN1 PPAT EXT2 NEXN SERTAD4 HMGB3 PI4K2B PNPLA8 INPP5F PANX1 GLIPR1 MICAL2 METAP1
TSR1 DBF4 STT3A DDX20 NEK6 OSBPL3 UGGT1 ELMO2 AC073065.3 ADH6 RBBP8 SNX24 NUFIP1 SEC61A1 SPTY2D1 IGF2BP2 SPOCK1 SHOX2 PPP3CA ATP1B1 PIP5K1A COPB2 SIPA1L1 TES ADAM17
NPAS3 TARS1 CNOT7 ZBED4 SSR3 SUSD1 AC073055.2 TAF1B BICC1 CEP41 SLC16A3 MOSPD1 PDE6B CCDC117 BASP1 PARPBP KLF16 PAX5 RP11-229P13.2 FOXD1 PAQR7 EFCAB3 GLT8D2 P4HA1 LRRC42

Transcription factor: E2F3 (E2F transcription factor 3)
